Organism: Homo sapiens
Source: ChEA3 tissue library, hematopoietic
Content: genes co-expressed with the factor in samples of this tissue

Co-expressed genes (300):
NIBAN3, DTX1, BACH2, IGKV2OR2-10, FCRL1, LOC440461, IGHM, PRKCG, CD22, BCL7A, RASAL1, CD72, TCL1A, LILRA4, ASH2LP1, RP11-435I3.1, IGLJ6, PAX5, AEBP1, UTS2R, RP11-314A20.1, TCF3, POU2AF1, SYVN1, KLHL14,
IKZF3, CD19, PITPNM2, SIT1, DMWD, RUBCNL, RNASE6, C2orf92, AFF3, PDE4C, CDC25B, ENTPD8, PSMC1P5, BCAS4, RP11-25C15.1, NEIL1, APBB2, CFAP74, FCRL2, SLC24A2, AC004987.9, CAMK2B, KRTAP20-1, HIP1R, CH507-9B2.2,
CD79A, KSR2, PIK3C2B, RIMS2, RMP64, MOBP, MAP3K14, POU3F2, P2RX5-TAX1BP3, DRAXIN, PLXNA3, IGHVIII-2-1, CARD11, ZNF785, CLEC17A, PYGM, RP13-644M16.5, ZFP14, KCNJ6, GTF2IRD2, RP11-157F24.1, FCRLA, TSPAN10, TLR10, PCDHB1,
LCN8, DACT3, HSPA4L, SH2D3A, OPRD1, RCSD1, AHDC1, HAP1, CEP15, MOGAT3, RP5-1014O16.1, FADS3, AC016712.1, PLA2G4C, RP11-286N22.8, MYCBPAP, SSTR2, XXBAC-BPG16N22.5, CYB561A3, ZBTB8B, FOXO6, RALGPS1, ICOSLG, BSNDP1, KREMEN2,
DENND2A, PLEKHA2, TTYH1, SLITRK2, RP11-148O7.2, ZNF382, MARVELD3, ZNF527, CA5A, CMB9-22P13.1, TMEM120B, CATSPERG, PRR27, NAP1L6P, LAMA5, SPIRE2, NTN3, BMP3, HMGB1P39, PPP2R3B, PCDHA4, TRPV3, SEC14L6, GLB1L3, HSPE1P27,
USHBP1, GGT6, AC103563.6, OR4N1P, A1BG, LIMK1, AC009237.13, PLPP2, IGHJ1P, NPFFR1, PRSS27, PLXDC1, HCAR1, ANKS4B, CHST6, RP11-627K11.1, TLCD2, CIT, TSLIG3C, C5AR2, MGAT4C, RBFOX3, SNTG1, AL049794.1, ECT2L,
ODAPH, RP11-502M1.1, CA6, ZNF716, SHH, LRRN4CL, RP11-322N21.2, MRLN, IGKV3-25, HES2, NPHP1, SLC14A2, LRTM1, TACC2, PCDHA9, SLC28A2, TFAP4, LCE2C, RPL21P119, RP11-597M17.3, NEU2, MYO15A, ZC3H12D, SPATA17, ABCA7,
TRAJ52, ZNF250, FER1L4, SCN3B, MDS2, ARHGEF4, HAMP, CFAP251, CRPP1, RP11-809N15.3, ADAM29, GSDMB, MTMR1, RP11-408E5.6, AC007274.5, CEACAM19, AC073065.3, LCE3B, ZNF483, SLC7A14, RP11-628J14.1, CLCN2, MRPS17P3, HINFP, PLEKHG2,
TCF23, LRRC37A9P, RP11-234P3.2, KCNH6, PRAMEF28P, CYP4F8, MYH7B, ADAM23, GAPDHP53, SHE, RP5-1014O16.9, GHR, RP1-138A5.2, COLEC12, RP11-121C1.1, MTND4P30, RP11-19P22.7, SMUG1P1, SNRPCP18, RP11-613M5.2, AC156455.2, PCDHA5, CCL16, PHB1P20, CACNA1A,
CHST5, RP11-492L8.1, RP5-901A4.5, HSP90AB7P, IGHVII-62-1, RABEP2, RP11-529J17.5, RP11-17E15.1, AC005042.1, AC006499.9, AC007322.5, AC008622.1, AC008641.1, AC011380.1, AC012363.1, AC016734.1, AC018902.1, AC022210.1, AC026449.1, AC055866.1, AC069499.1, AC073130.2, AC091304.1, AC098784.1, AC104581.1,
AC105009.1, AC126407.1, AL049872.1, AL138751.1, AL158839.1, AL356135.1, AP001888.1, CR759815.1, CR847794.1, CT476828.15, CT476828.7, CT476828.8, CTD-2031P19.4, GU182354.5, GU182358.3, HCG19P, IGHD1-1, IGHD1-14, IGHD1-20, IGHD1-26, IGHD1-7, IGHD1OR15-1A, IGHD1OR15-1B, IGHD2-21, IGHD4-11,
IGHD4-17, IGHD4-23, IGHD4-4, IGHD4OR15-4A, IGHD4OR15-4B, IGHD5-12, IGHD5-18, IGHD5-24, IGHD5-5, IGHD5OR15-5A, IGHD5OR15-5B, IGHD6-13, IGHD6-19, IGHD6-25, IGHD6-6, IGHD7-27, IGHV1OR16-2, IGHVIII-22-2, KRT18P53, NMTRS-TGA3-1, RP1-66C13.2, RP11-145M9.2, RP11-157B13.10, RP11-23E10.5, RP11-324E6.8

Transcription factor: SPIB (Spi-B transcription factor)
